# copper ion homeostasis

Organism: Macaca mulatta
Source: Gene Ontology annotations
Aspect: biological process
Evidence codes: IEA electronic annotation

Any process involved in the maintenance of an internal steady state of copper ions within an organism or cell.

Genes annotated directly (1):
- COMMD1 (copper metabolism domain containing 1): involved in, IEA

Further genes annotated to more specific terms (6):
ANKRD9, ARF1, ATP7A, ATP7B, CCDC22, CP

Identifier: GO:0055070
Parent terms: is a monoatomic cation homeostasis; is a inorganic ion homeostasis
Child terms with annotated genes: intracellular copper ion homeostasis (6)
